PRMT6
Homo sapiens, miEAA, NPInter mature

microRNAs (45):
hsa-miR-1252-5p, hsa-miR-1304-5p, hsa-miR-130a-3p, hsa-miR-137-3p, hsa-miR-150-3p, hsa-miR-181b-5p, hsa-miR-187-3p, hsa-miR-2115-3p, hsa-miR-22-3p, hsa-miR-23a-3p, hsa-miR-23b-3p, hsa-miR-23c, hsa-miR-300, hsa-miR-302a-3p, hsa-miR-302b-3p, hsa-miR-302c-3p, hsa-miR-302d-3p, hsa-miR-302e, hsa-miR-3123, hsa-miR-3140-3p, hsa-miR-3161, hsa-miR-3202, hsa-miR-33a-3p, hsa-miR-365a-3p, hsa-miR-372-3p,
hsa-miR-373-3p, hsa-miR-376c-3p, hsa-miR-377-3p, hsa-miR-381-3p, hsa-miR-384, hsa-miR-4261, hsa-miR-4307, hsa-miR-494-3p, hsa-miR-513a-3p, hsa-miR-513b-5p, hsa-miR-520a-3p, hsa-miR-520b-3p, hsa-miR-520c-3p, hsa-miR-520d-3p, hsa-miR-520e-3p, hsa-miR-520f-3p, hsa-miR-539-5p, hsa-miR-551b-3p, hsa-miR-610, hsa-miR-636
